AWAT2 (Homo sapiens): relations recorded in curated interaction databases

AWAT2 interacts with HERC3 (BioGRID) [PMID 33961781]; HPCAL1 (BioGRID) [PMID 33961781]; UBE3A (BioGRID) [PMID 33961781].